Organism: Sus scrofa
Source: Gene Ontology annotations
Aspect: biological process
Evidence codes: IEA electronic annotation

Genes annotated directly (1):
- ATP2A2 (ATPase sarcoplasmic/endoplasmic reticulum Ca2+ transporting 2): involved in, IEA

GO term: positive regulation of endoplasmic reticulum calcium ion concentration
Any process that increases the concentration of calcium ions in the endoplasmic reticulum.
Identifier: GO:0032470
Synonyms: elevation of calcium ion concentration in endoplasmic reticulum; elevation of endoplasmic reticulum calcium ion concentration; elevation of ER calcium ion concentration; endoplasmic reticulum calcium ion concentration elevation
Parent terms: is a endoplasmic reticulum calcium ion homeostasis
